# HES7 (hes family bHLH transcription factor 7)

Organism: Homo sapiens
Source: ChEA3 tissue library, cervix
Content: genes co-expressed with the factor in samples of this tissue

Co-expressed genes (300):
SLC23A3, HINT3, FAM178B, SLITRK1, TMC5, PCSK2, ZNF492, ZNF75A, RPSAP46, FCGR2A, KCNH6, RNASEH2B, C19orf48P, SIAE, MIR1915HG, PCNX2, FTH1P2, ADCY9, SLC4A1, RP11-345J4.3, ZNF652, EFR3B, PCDHB1, RPL21P122, C10orf67,
GDPGP1, ZNF578, PAFAH2, AL354828.1, AC006509.7, PPM1N, KXD1, GBP1P1, SULT1A1, SCUBE1, RP11-628J14.1, EMX2, C17orf67, MTHFD2P1, SYCP3, FAM110D, HMGB1P39, TTC39C, ADD2, MON1B, TRIM72, ALG14, HNRNPA1L3, CTC1, LMOD3,
FGF18, ZDHHC15, FAM76A, ZNF320, HOOK2, LGI1, MDGA2, FOXB1, RAB2B, LMO3, AC074141.3, ZNF610, CD180, CNR2, GPATCH2, PGBD4, HMGN1P14, GNPTAB, LRRC37A, CNDP1, FAM161A, WNK4, RP1-34L19.1, MPP4, MIA2,
CHRNB4, CACNA1A, CCNDBP1, TMC1, SLC25A42, RIPPLY3, BAG4, PCDHB16, HNRNPA1P40, AMER3, MIXL1, TNFRSF13C, BROX, IL1RAPL1, MYOG, RP11-93O17.2, UBTFL11, EIF1AY, EIF4BP7, U2AF1L4, ZSWIM1, CDKL1, LIPC, ELAVL3, LRRC19,
ZNF66, PLA2G4D, SFTPB, HP, FMR1, SV2B, SRGAP2B, FGF8, HNF1B, NAP1L1P1, RP11-325O24.5, ZSCAN2, GPR35, RP5-994D16.11, C9orf78, PPIAL4G, LIPE, SERTAD3, KLLN, SLC60A2P1, FUT2, SLC25A48, OPRK1, TCEANC2, SNHG32,
SLC19A3, ROR1, PRCP, ERBB3, KIF19, ZNF285, USF1, CELF5, PARD6B, SFI1, RP11-503N18.5, MIR9-1HG, ZNF546, HNRNPA1P54, DCLRE1C, GNRHR2, FAABTP, CCDC144NL, KB-1980E6.2, EPHA10, AFMID, POU2F3, NKAP, CACNA1E, GRAMD4P3,
SLC48A1, FAM117A, CCDC27, CCNC, SLC15A1, DPP6, ADAMTS18, EMCN, PPARA, RAB12, ZNF70, ADH6, FAM234B, SCAND3, MAST3, SERAC1, PSG2, PHYHD1, RND2, AARS1P1, ABC12-47043100G14.2, ABC9-43961700F1.1, ABCB10P1, ABHD17AP8, AC002127.2,
AC004386.3, AC004866.1, AC005042.1, AC005176.3, AC005357.1, AC005626.3, AC006070.12, AC006133.3, AC006133.7, AC006328.1, AC006335.10, AC006335.6, AC006366.3, AC006390.4, AC006445.1, AC006499.9, AC006987.5, AC006989.2, AC007115.3, AC007274.2, AC007274.5, AC007322.1, AC007322.3, AC007322.5, AC007322.7,
AC007742.3, AC007967.3, AC007967.4, AC008173.1, AC008622.1, AC008641.1, AC008746.10, AC008984.5, AC009121.1, AC009161.1, AC009237.13, LINC03052, AC009237.4, AC009237.5, AC009237.6, AC009491.1, AC009491.2, AC009494.3, AC009892.2, AC009892.5, AC009892.9, AC009947.2, AC009965.1, AC010086.5, AC010141.1,
AC010141.4, AC010141.6, AC010141.8, AC010153.3, AC010518.2, AC010518.3, AC010655.1, AC010731.6, AC011233.2, AC011380.1, AC011998.2, AC012005.2, AC012075.1, AC012363.1, AC013269.5, AC013442.1, AC016694.2, AC016734.1, AC016907.2, AC016991.1, AC017019.1, AC018880.2, AC018892.8, AC018902.1, AC019185.3,
AC022210.1, AC023128.2, AC023274.4, AC023274.6, AC024361.1, AC026449.1, AC037482.2, AC053503.2, AC055866.1, AC062016.1, AC063956.1, AC063956.2, AC068135.1, AC068287.1, AC069499.1, AC073130.2, AC078899.4, AC079767.3, AC083939.1, AC084121.14, AC087499.8, AC087651.1, AC087651.2, AC091069.1, AC091304.1,
AC092421.1, AC092601.1, AC092628.3, AC097463.2, AC098784.1, AC103563.2, AC103563.6, AC104389.1, AC104389.2, AC104581.1, AC105009.1, AC106883.1, AC114755.2, AC126407.1, AC127391.3, AC133104.2, AC136896.2, AC151960.1, ACTR3BP1, ACTR3BP6, AE000659.41, AE000660.21, AF196972.10, AF228730.13, AF254982.2
